hydrolase activity, acting on glycosyl bonds
Danio rerio, Gene Ontology annotations

Catalysis of the hydrolysis of any glycosyl bond.

Identifier: GO:0016798
Synonyms: glycosidase activity
Parent terms: is a hydrolase activity
Child terms with annotated genes: hydrolase activity, hydrolyzing O-glycosyl compounds (84); hydrolase activity, hydrolyzing N-glycosyl compounds (20)
Aspect: molecular function
Evidence codes: IEA electronic annotation

Genes annotated directly: enables, IEA (6):
hpse, mutyh, hpse2, cd38, maneal, manea

Further genes annotated to more specific terms (98):
amy2al1 si:ch211-282j22.3 il1rapl1b smug1 hexd man1a2 galca cemip hyal2a sap130a gba1 si:dkey-72l14.3 si:dkey-224e22.2 spam1 pargl hexb glb1l mpg gusb parga edem3 ovgp1 treh myorg gba2
nagpa gbe1a gaa neu4 naglu si:dkey-183c6.8 ungb si:dkey-4e7.3 neu3.1 edem1 man1a1 nthl1 neu3.5 agla il1rapl2 man2a2 il1rapl1a hyal3 man2b1 gne galcb neu3.3 tdg.2 sap130b aglb
ganaba chia.6 sarm1 dnph1 oga klb hyal2b man1b1b cemip2 lctla ganc adprhl1 gaa2 engase adprs wu:fj19g03 lygl2 gba3 ganabb gbe1b man2b2 tlr21 neu3.4 idua man1b1a
man2c1 pgghg edem2 si:dkey-79p17.3 macrod1 si:ch211-117c19.1 kl abhd10a si hyal4 lctlb otogl gla naga ogg1 abhd10b otog lct macrod2 ogal neil3 man2a1 zgc:113333
